GO term: regulation of cholangiocyte proliferation
Species: Gallus gallus
Database: Gene Ontology annotations
Description: Any process that modulates the frequency, rate or extent of cholangiocyte proliferation.
Identifier: GO:1904054
Synonyms: regulation of hepatoblast proliferation
Parent terms: is a regulation of epithelial cell proliferation
Regulates: regulates cholangiocyte proliferation
Aspect: biological process
Evidence codes: IEA electronic annotation

Genes annotated directly (1):
- PKHD1 (polycystic kidney and hepatic disease 1 (autosomal recessive)): involved in, IEA
